Organism: Drosophila melanogaster
Source: Gene Ontology annotations
Aspect: biological process
Evidence codes: IBA biological aspect of ancestor; IEA electronic annotation; IGI genetic interaction; IMP mutant phenotype

Genes annotated directly (17):
- hppy (happyhour): involved in, IGI with FB:FBgn0290397 PMID:17253963
- RagC-D (Ras-related GTP binding C/D): involved in, IMP PMID:18604198
- Lamtor3 (Late endosomal/lysosomal adaptor, MAPK and MTOR activator 3): involved in, IMP PMID:20381137
- RagA-B (Ras-related GTP binding A/B): involved in, IMP PMID:18604198
- Wdr24 (WD repeat domain 24): involved in, IMP (part of cellular response to amino acid starvation) PMID:23723238; IEA
- Wdr59 (WD repeat domain 59): involved in, IMP (part of cellular response to amino acid starvation) PMID:23723238
- Mos (Mos oncogene): involved in, IGI with FB:FBgn0290397 PMID:17253963
- mio (missing oocyte): involved in, IMP (part of cellular response to amino acid starvation) PMID:23723238
- Sec13 (Secretory 13): involved in, IBA
- CG42638 (uncharacterized protein): involved in, IMP PMID:22863314
- sqa (spaghetti-squash activator): involved in, IGI with FB:FBgn0290397 PMID:17253963
- Tcs5 (Threonyl-carbamoyl synthesis 5): involved in, IGI with S6k PMID:23444356
- Lamtor2 (Late endosomal/lysosomal adaptor, MAPK and MTOR activator 2): involved in, IMP PMID:20381137; IEA
- Nup44A (Nucleoporin at 44A): involved in, IMP (part of cellular response to amino acid starvation) PMID:23723238
- Lamtor1 (Late endosomal/lysosomal adaptor, MAPK and MTOR activator 1): involved in, IEA
- Trpml (Transient receptor potential cation channel, mucolipin): involved in, IMP PMID:22863314
- Lamtor4 (Late endosomal/lysosomal adaptor, MAPK and MTOR activator 4): involved in, IMP PMID:22980980; IEA; IBA

Further genes annotated to more specific terms (27):
Pi3K92E, Shc, Mo25, Ras85D, InR, melt, AMPKalpha, Socs16D, Lamtor5, BHD, pHCl-2, Lnk, Pvr, Tsc1, wcy, Duba, mnb, Lkb1, drk, gig, Akt, Rheb, Stlk, PVRAP, Usp32,
Cdk4, CycD

GO term: positive regulation of TOR signaling
Any process that activates or increases the frequency, rate or extent of TOR signaling.
Identifier: GO:0032008
Synonyms: positive regulation of target of rapamycin signaling pathway; positive regulation of target of rapamycin signalling pathway; positive regulation of TOR signaling pathway; positive regulation of TOR signalling pathway; up regulation of TOR signaling pathway; up-regulation of TOR signaling pathway
Parent terms: is a regulation of TOR signaling; is a positive regulation of intracellular signal transduction
Regulates: positively regulates TOR signaling
Child terms with annotated genes: positive regulation of TORC1 signaling (36); positive regulation of TORC2 signaling (3)
